Disease: Increased frequency of micturition
Species: Homo sapiens
Database: DisGeNET, all sources
UMLS: C0042023
Class: Finding

Score 0.1 to 0.3 (6):
- FMR1 (fragile X messenger ribonucleoprotein 1)
- NBN (nibrin)
- ALDH18A1 (aldehyde dehydrogenase 18 family member A1)
- DYSF (dysferlin)
- FA2H (fatty acid 2-hydroxylase)
- HOGA1 (4-hydroxy-2-oxoglutarate aldolase 1)
